delayed hair regrowth
Mus musculus, Mouse Genome Informatics, Mammalian Phenotype annotations of single-gene genotypes

slow initiation and asynchrony of the hair growth cycle (anagen) after catagen phase

Identifier: MP:0000423
Parent terms: is a abnormal hair cycle

Genes whose perturbation gives this phenotype (5):
- Fa2h (fatty acid 2-hydroxylase): Fa2h<tm1Meck>/Fa2h<tm1Meck> PMID:21628453
- Gsdma3 (gasdermin A3): Gsdma3<Ae>/Gsdma3<+> PMID:22155111
- Lyst (lysosomal trafficking regulator): Lyst<bg-slt>/Lyst<bg-slt>
- Msx2 (msh homeobox 2): Msx2<m1Btlr>/Msx2<m1Btlr>
- Trp53 (transformation related protein 53): Trp53<tm1Ldo>/Trp53<+> PMID:11780111
